Phenotype: female sterile germline-dependent
Species: Drosophila melanogaster
Database: FlyBase phenotype annotations (phenotypic class, or the anatomical structure affected)
Description: A phenotype of female sterility due to defects in the female germline.
Identifier: FBcv:0000368
Synonyms: female sterile germ-line-dependent
Parent terms: is a female sterile
Aspect: phenotypic class

Genes whose perturbation gives this phenotype (33):
- bwk: bwk<151> PMID:7555728
- Caf1-180 (Chromatin assembly factor 1, p180 subunit): Caf1-180<270> (germline clone, oogenesis stage S10) PMID:17916346
- cic (capicua): cic<08482> PMID:7555728
- CSN4 (COP9 signalosome subunit 4): CSN4<N> (germline clone) PMID:12737805
- CSN5 (COP9 signalosome subunit 5): CSN5<N> (germline clone) PMID:12737805
- dl (dorsal): dl<24> (dominant) PMID:2503422; dl<25> (dominant) PMID:2503422
- fs(1)A1242 (female sterile (1) A1242): fs(1)A1242<1> PMID:6418585
- fs(1)A1245 (female sterile (1) A1245): fs(1)A1245<2> (recessive) PMID:6418585
- fs(1)K4 (female sterile (1) K4): fs(1)K4<1> (recessive) PMID:7286449
- fs(1)N (female sterile (1) Nasrat): fs(1)N<7> PMID:6418585
- Fs(2)1 (Fs(2)1): Fs(2)1<1> (dominant) PMID:3135684
- Fs(2)Bar (Female sterile (2) Barsa): Fs(2)Bar<1> (dominant) PMID:2503422; Fs(2)Bar<3> (dominant) PMID:2503422; Fs(2)Bar<2> (dominant) PMID:2503422
- Fs(2)Bil (Female sterile (2) Billa): Fs(2)Bil<1> (dominant) PMID:2503422
- Fs(2)Dor (Female sterile (2) Dorog): Fs(2)Dor<1> (dominant) PMID:2503422
- Fs(2)Him (Female sterile (2) Himca): Fs(2)Him<1> (dominant) PMID:2503422
- Fs(2)Ket (Female sterile (2) Ketel): Fs(2)Ket<1> (dominant) PMID:2503422; Fs(2)Ket<3> (dominant) PMID:2503422; Fs(2)Ket<2> (dominant) PMID:2503422; 1 more
- Fs(2)Kom (Female sterile (2) Kompolt): Fs(2)Kom<1> (dominant) PMID:2503422
- Fs(2)Tar (Female sterile (2) Tarhos): Fs(2)Tar<1> (dominant) PMID:2503422
- Fs(2)Tek (Female sterile (2) Tekele): Fs(2)Tek<1> (dominant) PMID:2503422
- Fs(2)Tld (Female sterile (2) Told): Fs(2)Tld<1> (dominant) PMID:2503422
- Hsf (Heat shock factor): Hsf<1> (germline clone) PMID:19129218
- mus101 (mutagen-sensitive 101): mus101<K451> PMID:6418585
- otu (ovarian tumor): otu<3> (recessive) PMID:7286449; otu<7> (recessive) PMID:7286449
- schlank (schlank): schlank<G0349> (germline clone) PMID:19834458
- Sec6 (Secretory 6): Sec6<175> (germline clone) PMID:15897260; Sec6<20> (germline clone) PMID:15897260; Sec6<125> (germline clone) PMID:15897260
- snf (sans fille): snf<1> PMID:6418585
- spin (spinster): spin<E14.1> PMID:15998804
- spn-F (spn-F): spn-F<1> PMID:24019068
- Syx7 (Syntaxin 7): Syx7<1> PMID:16258546
- Tl (Toll): Tl<3> (dominant) PMID:28305320
- tor (torso): tor<13D> (dominant) PMID:2503422
- Trl (Trithorax-like): Trl<DHΔ34> (germline clone) PMID:19129218
- Ykt6 (YKT6 v-SNARE): Ykt6<C> (germline clone) PMID:34856414
